# Frontotemporal Lobar Degeneration

Organism: Homo sapiens
Source: Harmonizome dataset DisGeNET Gene-Disease Associations
Set type: disease
Association: gene-disease associations curated from genetic association studies
Measurement: genetic association by data aggregation from genome-wide association and other genetic association studies

Genes (186):
LEP SCRN1 SOD2 UBAP1 FNDC3A TARDBP SMCR8 CDC7 REG1A DST NPC2 MAP2K4 ZNF436 TNF TMED9 NOS1 NPM1 TMEM40 MFGE8 PIN1 RBM45 FOXP2 LAMP2 CCL18 MATR3
SUGP1 RUNX1T1 ARHGEF2 TTBK1 PEDS1-UBE2V1 FUS DCTN1 TBK1 HMBS AKR1C4 LRRK2 GTF2H1 HTT GLE1 TSPO RBMS3 CCL2 H2AX OPTN PRMT8 BAG1 UBQLN2 SP4 SORT1 SRRM2
NPC1 NFE2L2 PEDS1 PRNP NEFL VCP HNRNPR CDK5R1 IL18 RETN SLC2A4RG CHIT1 CDC42 PSPH GRN ATG4B SFPQ GABPA PPA1 UBE2V1 HNRNPA2B1 ATXN2 PHB2 G3BP1 ATF6
RIDA PURA IGFALS DCTN4 STXBP3 KHDRBS1 APP MAK16 LAMP1 UNC119 PDK1 FLCN TOMM40 HFE LSM2 TREM2 CTCF KIF24 SERPINE1 PFN1 PHB1 APOE CP SNCA PSPN
GFRA2 SYNCRIP HNRNPA3 MAPT NGFR CCL8 SQSTM1 RRM2 CTSD STH SLC1A3 CAT COL17A1 GGTLC3 NUP62 BDNF LCN2 LAMC2 SNCG GLS PNO1 GCG CHMP2B PSEN1 HCRT
VSNL1 PTBP1 SNAP25 XBP1 INA ZNF629 SS18L1 SLPI SYNGAP1 ZNF253 UBN1 SLC6A4 LBP WNT2 SOD1 DISC1 RNPC3 VEGFA RREB1 GFAP DNMT3A TAF15 ZNF569 MFSD8 CSF2
MSMB TMEM106B EWSR1 HSF1 CHI3L1 RBM8A GGT1 SIGMAR1 TIA1 CST3 BPIFA2 WDR41 IL6 PSEN2 SYP DCUN1D1 BLZF1 NOS3 TPPP RAP1GAP SNCB RNF112 C9orf72 PCBP2 NUCLEOLIN
SLC6A3 SEPTIN11 KEAP1 ADM LY6G6F CSE1L TGFB1 ZNF763 PSAP RAN HNRNPA1

Link: https://www.disgenet.org/browser/0/1/0/C0751072
